# LINC00628

Organism: Homo sapiens
Source: Enrichr library lncHUB lncRNA Co-Expression
Set type: genes whose expression correlates most with the named gene across public RNA-seq samples
Resource: https://amp.pharm.mssm.edu/lnchub/

Genes (100):
FOXA3, SEMA4G, EPCAM, TSPAN8, CRB3, GPR35, EPS8L3, SPIRE2, ARHGEF16, ANO9, HNF1A, PMM2, VIL1, COX19, MGAT4B, CASP6, TJP3, FUT6, B3GNT3, SPACA4, GMDS, MCU, PDSS1, ARHGAP27, TPRN,
MOGAT3, PLEKHA6, TOR4A, HNF4G, TMEM150B, PTK6, ADAP1, PRELID2, CLIC1, TRIM15, ABHD17C, MISP, CDC42EP5, TRIM31, FUT5, CDH17, FUT4, TMEM45B, CLDN7, MYO7B, KRT18, FUT3, TMEM238L, SLC67A2, INAVA,
MUC13, MPST, ETHE1, POF1B, MST1R, PDX1, KRT8, CDX1, GALE, TMEM54, HDHD3, TNFRSF11A, BAIAP2L2, SLC26A6, RAB19, PHLDA2, ANKS4B, ANKRD40CL, HNF4A, LGALS4, MYH14, BCL2L15, CXCL3, PLS1, FGFR4,
PRR15L, SMAGP, MNX1, IL22RA1, LHFPL5, PGCKA1, ELF3, PLEKHG6, SLCO4A1, CLRN3, LLGL2, BCL2L14, CDX2, TRABD2A, CAPN15, USH1C, HKDC1, TMEM63A, EFNA2, ATP10B, VDAC1, CALML4, FUT2, CAPN10, GPX2
